Set: pex14
Species: Homo sapiens
Database: Harmonizome dataset GeneRIF Biological Term Annotations
Description: peroxisomal biogenesis factor 14. This gene encodes an essential component of the peroxisomal import machinery. The protein is integrated into peroxisome membranes with its C-terminus exposed to the cytosol, and interacts with the cytosolic receptor for proteins containing a PTS1 peroxisomal targeting signal. The protein also functions as a transcriptional corepressor and interacts with a histone deacetylase. A mutation in this gene results in one form of Zellweger syndrome. [provided by RefSeq, Jul 2008] (NCBI Entrez Gene Database, 5195)
Set type: biological term
Association: gene-biological term associations from literature-supported statements describing functions of genes
Measurement: association by literature curation

Genes (4):
- PEX14 (peroxisomal biogenesis factor 14)
- CAT (catalase)
- PEX5 (peroxisomal biogenesis factor 5)
- PEX19 (peroxisomal biogenesis factor 19)
